Organism: Homo sapiens
Source: Gene Ontology annotations
Aspect: biological process
Evidence codes: IDA direct assay; IEA electronic annotation; IMP mutant phenotype; ISS sequence or structural similarity; TAS traceable author statement

Genes annotated directly (5):
- GRK1 (G protein-coupled receptor kinase 1): involved in, IDA PMID:15946941; TAS; IEA
- GUCY2D (guanylate cyclase 2D, retinal): involved in, IMP (part of visual perception) PMID:9888789; TAS; IEA
- GUCY2F (guanylate cyclase 2F, retinal): involved in, TAS; ISS (part of visual perception); IEA
- NMT1 (N-myristoyltransferase 1): involved in, TAS; IEA
- NMT2 (N-myristoyltransferase 2): involved in, TAS; IEA

Genes annotated directly: involved in, TAS (4):
- CAMKMT (calmodulin-lysine N-methyltransferase)
- GNAT1 (G protein subunit alpha transducin 1)
- GRK4 (G protein-coupled receptor kinase 4)
- GRK7 (G protein-coupled receptor kinase 7)

Further genes annotated to more specific terms (2):
ARR3, SAG

GO term: regulation of opsin-mediated signaling pathway
Any process that modulates the frequency, rate or extent of opsin-mediated signaling.
Identifier: GO:0022400
Synonyms: regulation of rhodopsin mediated signaling pathway; regulation of rhodopsin mediated signalling
Parent terms: is a regulation of G protein-coupled receptor signaling pathway; is a regulation of response to external stimulus
Regulates: regulates G protein-coupled opsin signaling pathway
Child terms with annotated genes: negative regulation of opsin-mediated signaling pathway (4)
